GO term: medium-term memory
Species: Caenorhabditis elegans
Database: Gene Ontology annotations
Description: The memory process that deals with the storage, retrieval and modification of information received at a time ago that is intermediate between that of short and long term memory (30min - 7hrs in Drosophila melanogaster).
Identifier: GO:0072375
Synonyms: middle-term memory
Parent terms: is a memory
Aspect: biological process
Evidence codes: IMP mutant phenotype

Genes annotated directly (4):
- acy-1 (adenylate cyclase): involved in, IMP PMID:25108196
- nos-1 (Nanos-type domain-containing protein): involved in, IMP PMID:25108196
- unc-43 (Calcium/calmodulin-dependent protein kinase II association-domain domain-containing protein;Calcium/calmodulin-dependent protein kinase type II): involved in, IMP PMID:25108196
- kin-2 (cAMP-dependent protein kinase regulatory subunit): involved in, IMP PMID:25108196
